Organism: Mus musculus
Source: Mouse Genome Informatics, Mammalian Phenotype annotations of single-gene genotypes

Genes whose perturbation gives this phenotype (2):
- Cdh2 (cadherin 2): Cdh2<tm1.1Ayki>/Cdh2<tm1.1Ayki> PMID:33494786
- Psd2 (pleckstrin and Sec7 domain containing 2): Psd2<em1Sakag>/Psd2<em1Sakag> PMID:31095630

Further genes annotated to more specific terms (26):
Lrfn2 Smc3 Ppfia3 Tmem59 Fmr1 Rps23rg1 Taok1 Nsf Gprasp2 Nrxn3 Nlgn2 Cttnbp2 Kndc1 Nrn1 Vrk3 Trmt10a Cntnap4 Lhfpl4 Rps6ka3 Ftsj1 Pak2 Lrfn3 Camk2a Shank3 Dlgap2
Adgrb1

Phenotype: abnormal asymmetric synapse morphology
any structural anomaly in a type of synapse occurring between an axon and a dendritic spine or dendritic shaft; asymmetric synapses, the most abundant synapse type in the central nervous system, involve axons that contain predominantly spherical vesicles and contain a thickened postsynaptic density
Identifier: MP:0020360
Synonyms: abnormal Gray's type I synapse morphology
Parent terms: is a abnormal synapse morphology
Child terms with annotated genes: abnormal postsynaptic density morphology (27)
